Mouse Motor Cortex-cluster-Lamp5+ Pdlim5+ GABAergic Neuron 2
Mus musculus, Enrichr library Azimuth 2023

Set type: marker genes of a cell type
Resource: https://azimuth.hubmapconsortium.org/

Genes (9):
- Cntn5 (contactin 5)
- Fgf13 (fibroblast growth factor 13)
- Grik1 (glutamate receptor, ionotropic, kainate 1)
- Lamp5 (lysosomal-associated membrane protein family, member 5)
- Ndnf (neuron-derived neurotrophic factor)
- Nxph1 (neurexophilin 1)
- Pdlim5 (PDZ and LIM domain 5)
- Ptprm (protein tyrosine phosphatase receptor type M)
- Sema3e (sema domain, immunoglobulin domain (Ig), short basic domain, secreted, (semaphorin) 3E)
